Organism: Rattus norvegicus
Source: Rat Genome Database disease ontology annotations
Evidence codes: ISO sequence orthology

Genes annotated directly (1):
- Sox18 (SRY-box transcription factor 18): ISO from OMIM; ISO from ClinVar PMID:25741868

Disease: hypotrichosis-lymphedema-telangiectasia-renal defect syndrome
A syndrome characterized by onset in childhood of progressive hypotrichosis, lymphedema, telangiectasia, and renal defects that has material basis in heterozygous mutation in the SOX18 gene on chromosome 20q13.33.
Identifier: DOID:0111360
Synonyms: cutaneous telangiectasia, sparse hair and membranoproliferative glomerulonephritis; glomerulonephritis, sparse hair, telangiectases; glomerulonephritis with sparse hair and telangiectases; HLT-renal defect syndrome; HLTRS; hypotrichosis-lymphedema-telangiectasia-membranoproliferative glomerulonephritis syndrome
Parent terms: is a autosomal dominant disease; is a hypotrichosis-lymphedema-telangiectasia syndrome; is a syndrome; is a membranoproliferative glomerulonephritis; is a alopecia
